Organism: Mus musculus
Source: Alliance of Genome Resources curated wild-type expression (part 2 of 3)
Aspect: anatomical structure
Further genes annotated only to more specific terms: 5864

Genes expressed here, continued:
- Pax6: (TS22, RNA in situ) PMID:14681479
- Satb1: (TS22, RNA in situ) PMID:14681479
- Mccc1: (TS22, RNA in situ) PMID:14681479
- Kmt5c: (TS22, RNA in situ) PMID:14681479
- Hexb: (TS22, RNA in situ) PMID:14681479
- Avp: (TS22, RNA in situ) PMID:14681479
- Alas1: (TS22, RNA in situ) PMID:14681479
- Etfb: (TS22, RNA in situ) PMID:14681479
- Gtf3c2: (TS22, RNA in situ) PMID:14681479
- Ddah2: (TS22, RNA in situ) PMID:14681479
- Ezr: (TS22, RNA in situ) PMID:14681479
- Zfp503: (TS22, RNA in situ) PMID:14681479
- Atp7b: (TS22, RNA in situ) PMID:14681479
- Sema5a: (TS22, RNA in situ) PMID:14681479
- Gba1: (TS22, RNA in situ) PMID:14681479
- Gnai2: (TS22, RNA in situ) PMID:14681479
- Adk: (TS22, RNA in situ) PMID:14681479
- Gpld1: (TS22, RNA in situ) PMID:14681479
- Ncam2: (TS22, RNA in situ) PMID:14681479
- Bambi: (TS22, RNA in situ) PMID:14681479
- Galnt7: (TS22, RNA in situ) PMID:14681479
- Dbh (dopamine beta hydroxylase): (TS22, RNA in situ) PMID:14681479
- Islr: (TS23, RNA in situ) PMID:21267068
- Cnr1: (TS22, RNA in situ) PMID:14681479
- Oat: (TS22, RNA in situ) PMID:14681479
- Camk2g: (TS22, RNA in situ) PMID:14681479
- Smarca5: (TS22, RNA in situ) PMID:14681479
- Nuf2: (TS22, RNA in situ) PMID:14681479
- Cyp51: (TS22, RNA in situ) PMID:14681479
- Mboat2: (TS22, RNA in situ) PMID:14681479
- Sucla2: (TS22, RNA in situ) PMID:14681479
- E2f4: (TS22, RNA in situ) PMID:14681479
- Mapk8ip2: (TS22, RNA in situ) PMID:14681479
- Pcx: (TS22, RNA in situ) PMID:14681479
- Ndufs3: (TS22, RNA in situ) PMID:14681479
- Ugt1a6a: (TS22, RNA in situ) PMID:14681479
- Ndufa5: (TS22, RNA in situ) PMID:14681479
- Syt3: (TS22, RNA in situ) PMID:14681479
- Gtf2e1 (general transcription factor II E, polypeptide 1 (alpha subunit)): (TS22, RNA in situ) PMID:14681479
- Tars1: (TS22, RNA in situ) PMID:14681479
- Ctnna2 (catenin alpha 2): (TS22, RNA in situ) PMID:14681479
- Spcs2: (TS22, RNA in situ) PMID:14681479
- Ascl1: (TS22, RNA in situ) PMID:14681479
- Vps26c: (TS22, RNA in situ) PMID:14681479
- Snx30: (TS22, RNA in situ) PMID:14681479
- Gbp2: (TS22, RNA in situ) PMID:14681479
- Mylip: (TS22, RNA in situ) PMID:14681479
- Trp53bp2: (TS22, RNA in situ) PMID:14681479
- Gas5: (TS22, RNA in situ) PMID:14681479
- Ptgs1: (TS22, RNA in situ) PMID:14681479
- Abcf2: (TS22, RNA in situ) PMID:14681479
- Glud1: (TS22, RNA in situ) PMID:14681479
- Tst: (TS22, RNA in situ) PMID:14681479
- Cox5b: (TS22, RNA in situ) PMID:14681479
- Sall1: (TS23, RNA in situ) PMID:21267068
- Gfpt1: (TS22, RNA in situ) PMID:14681479
- Atp6v1h: (TS22, RNA in situ) PMID:14681479
- Cdh19: (TS22, RNA in situ) PMID:14681479
- Ddost: (TS22, RNA in situ) PMID:14681479
- Gnpat: (TS22, RNA in situ) PMID:14681479
- Csrp1: (TS22, RNA in situ) PMID:14681479
- Nars1: (TS22, RNA in situ) PMID:14681479
- Abcd3 (ATP-binding cassette, sub-family D member 3): (TS22, RNA in situ) PMID:14681479
- Trim25: (TS22, RNA in situ) PMID:14681479
- Ppm1f: (TS23, RNA in situ) PMID:21267068
- Dusp22: (TS22, RNA in situ) PMID:14681479
- Pou1f1 (POU domain, class 1, transcription factor 1): (TS22, RNA in situ) PMID:14681479
- Ptges (prostaglandin E synthase): (TS22, RNA in situ) PMID:14681479
- Smad2: (TS21, RNA in situ) PMID:9566949
- Ascl2: (TS22, RNA in situ) PMID:14681479
- Aldh9a1: (TS22, RNA in situ) PMID:14681479
- Xdh: (TS22, RNA in situ) PMID:14681479
- Nr4a2: (TS22, RNA in situ) PMID:14681479
- Plod1: (TS22, RNA in situ) PMID:14681479
- Upp2: (TS22, RNA in situ) PMID:14681479
- Lhx4: (TS22, RNA in situ) PMID:14681479
- Lta4h: (TS22, RNA in situ) PMID:14681479
- Syt11: (TS22, RNA in situ) PMID:14681479
- Uqcrq: (TS22, RNA in situ) PMID:14681479
- Pde7a: (TS22, RNA in situ) PMID:14681479
- Nkain4: (TS22, RNA in situ) PMID:14681479
- Cda: (TS22, RNA in situ) PMID:14681479
- Fhl1: (TS22, RNA in situ) PMID:14681479
- Cyp2b19: (TS22, RNA in situ) PMID:14681479
- Ndufs1: (TS22, RNA in situ) PMID:14681479
- Ckb: (TS22, RNA in situ) PMID:14681479
- Il11ra1: (TS23, RNA in situ) PMID:21267068
- Acss2: (TS22, RNA in situ) PMID:14681479
- Aldh1a3: (TS22, RNA in situ) PMID:14681479
- Cerk: (TS22, RNA in situ) PMID:14681479
- Kif15: (TS22, RNA in situ) PMID:14681479
- Gcnt1: (TS22, RNA in situ) PMID:14681479
- Tgif2: (TS22, RNA in situ) PMID:14681479
- Tcaf2: (TS23, RNA in situ) PMID:21267068
- Taf1d (TATA-box binding protein associated factor, RNA polymerase I, D): (TS22, RNA in situ) PMID:14681479
- Siah1b: (TS22, RNA in situ) PMID:14681479
- Gucy1a2: (TS22, RNA in situ) PMID:14681479
- Pnrc1: (TS22, RNA in situ) PMID:14681479
- Abat: (TS22, RNA in situ) PMID:14681479
- Gucy1a1: (TS22, RNA in situ) PMID:14681479
- Arnt: (TS21, RNA in situ) PMID:12502753
- Acad9: (TS22, RNA in situ) PMID:14681479
- Galnt12: (TS22, RNA in situ) PMID:14681479
- Gpt2 (glutamic pyruvate transaminase (alanine aminotransferase) 2): (TS22, RNA in situ) PMID:14681479
- Pdgfra: (TS22, RNA in situ) PMID:14681479
- Pold1: (TS22, RNA in situ) PMID:14681479
- Id2 (inhibitor of DNA binding 2): (TS20, RNA in situ) PMID:7637581
- Zbtb16: (TS22, RNA in situ) PMID:14681479
- Pank4: (TS22, RNA in situ) PMID:14681479
- Pla2g7: (TS22, RNA in situ) PMID:14681479
- Pole3: (TS22, RNA in situ) PMID:14681479
- Kars1: (TS22, RNA in situ) PMID:14681479
- B3galnt1: (TS22, RNA in situ) PMID:14681479
- Drg1: (TS22, RNA in situ) PMID:14681479
- Cnih1: (TS22, RNA in situ) PMID:14681479
- Pnpo: (TS22, RNA in situ) PMID:14681479
- Lpl: (TS22, RNA in situ) PMID:14681479
- Grhl2: (TS22, RNA in situ) PMID:14681479
- Syt5: (TS22, RNA in situ) PMID:14681479
- Ccn1 (cellular communication network factor 1): (TS22, RNA in situ) PMID:14681479
- Ets1: (TS22, RNA in situ) PMID:14681479
- Cbs: (TS22, RNA in situ) PMID:14681479
- Itga4: (TS22, RNA in situ) PMID:14681479
- Idh1: (TS22, RNA in situ) PMID:14681479
- Top2a: (TS22, RNA in situ) PMID:14681479
- Ahcy: (TS22, RNA in situ) PMID:14681479
- Aurkb: (TS22, RNA in situ) PMID:14681479
- Ak4: (TS22, RNA in situ) PMID:14681479
- Ces2g: (TS22, RNA in situ) PMID:14681479
- Elf4: (TS22, RNA in situ) PMID:14681479
- Pcca: (TS22, RNA in situ) PMID:14681479
- Hnrnpdl (heterogeneous nuclear ribonucleoprotein D-like): (TS22, RNA in situ) PMID:14681479
- Pfkp: (TS22, RNA in situ) PMID:14681479
- Unc45a: (TS23, RNA in situ) PMID:21267068
- Idh3b: (TS22, RNA in situ) PMID:14681479
- Ntm: (TS22, RNA in situ) PMID:14681479
- Cry2: (TS22, RNA in situ) PMID:14681479
- Gtf2h2: (TS22, RNA in situ) PMID:14681479
- Dld: (TS22, RNA in situ) PMID:14681479
- Tyms: (TS23, RNA in situ) PMID:21267068; (TS22, RNA in situ) PMID:14681479
- Sar1a: (TS23, RNA in situ) PMID:21267068
- Dlk1: (TS22, RNA in situ) PMID:14681479
- Atp5f1b: (TS22, RNA in situ) PMID:14681479
- Zfand5: (TS22, RNA in situ) PMID:14681479
- Chrd: (TS22, RNA in situ) PMID:14681479
- Pisd: (TS22, RNA in situ) PMID:14681479
- Tcf4: (TS22, RNA in situ) PMID:14681479
- Gcsh: (TS22, RNA in situ) PMID:14681479
- Gulo: (TS22, RNA in situ) PMID:14681479
- Bach1: (TS22, RNA in situ) PMID:14681479
- Ctps2 (cytidine 5'-triphosphate synthase 2): (TS22, RNA in situ) PMID:14681479
- Adcy3: (TS22, RNA in situ) PMID:14681479
- Ube2k: (TS22, RNA in situ) PMID:14681479
- Elovl2 (ELOVL fatty acid elongase 2): (TS22, RNA in situ) PMID:14681479
- Man1a2: (TS22, RNA in situ) PMID:14681479
- Macroh2a1: (TS22, RNA in situ) PMID:14681479
- Cpxm1: (TS22, RNA in situ) PMID:14681479
- Cox7c: (TS22, RNA in situ) PMID:14681479
- Nmnat3 (nicotinamide nucleotide adenylyltransferase 3): (TS22, RNA in situ) PMID:14681479
- Gys1: (TS22, RNA in situ) PMID:14681479
- Foxa1: (TS21, RNA in situ) PMID:8187630; (TS17, RNA in situ) PMID:8187630; 2 more
- Lhx3: (TS22, RNA in situ) PMID:14681479
- Mat1a (methionine adenosyltransferase 1A): (TS22, RNA in situ) PMID:14681479
- Acly: (TS22, RNA in situ) PMID:14681479
- Tacr1: (TS22, RNA in situ) PMID:14681479
- Mgll: (TS22, RNA in situ) PMID:14681479
- Arx: (TS22, RNA in situ) PMID:14681479
- Akr1b7: (TS22, RNA in situ) PMID:14681479
- Atp5mf: (TS22, RNA in situ) PMID:14681479
- Aass: (TS22, RNA in situ) PMID:14681479
- Esco2: (TS22, RNA in situ) PMID:14681479
- Tenm3: (TS22, RNA in situ) PMID:14681479
- Pygl: (TS22, RNA in situ) PMID:14681479
- Map3k14: (TS22, RNA in situ) PMID:14681479
- Cs: (TS22, RNA in situ) PMID:14681479
- Cdh4: (TS22, RNA in situ) PMID:14681479
- Gls2: (TS22, RNA in situ) PMID:14681479
- Txnrd2: (TS22, RNA in situ) PMID:14681479
- Ache: (TS22, RNA in situ) PMID:14681479
- Pif1 (PIF1 5'-to-3' DNA helicase): (TS23, RNA in situ) PMID:21267068
- Zeb2: (TS22, RNA in situ) PMID:14681479
- Dcn: (TS22, RNA in situ) PMID:14681479
- Rorb: (TS22, RNA in situ) PMID:14681479
- Ddc: (TS22, RNA in situ) PMID:14681479
- Tfb2m: (TS23, RNA in situ) PMID:21267068
- Trib2: (TS22, RNA in situ) PMID:14681479
- Mis18a: (TS22, RNA in situ) PMID:14681479
- Fdps (farnesyl diphosphate synthetase): (TS22, RNA in situ) PMID:14681479
- Dhfr: (TS22, RNA in situ) PMID:14681479
- Actr10: (TS22, RNA in situ) PMID:14681479
- Kyat1: (TS22, RNA in situ) PMID:14681479
- Strn4: (TS23, RNA in situ) PMID:21267068
- Papola: (TS22, RNA in situ) PMID:14681479
- Vsnl1: (TS21, immunohistochemistry) PMID:22138150; (TS21, RNA in situ) PMID:22138150
- Kpna2: (TS22, RNA in situ) PMID:14681479
- Gpd1: (TS22, RNA in situ) PMID:14681479
- Adarb2: (TS22, RNA in situ) PMID:14681479
- Inppl1: (TS22, RNA in situ) PMID:14681479
- Tle5: (TS22, RNA in situ) PMID:14681479
- Srpk1: (TS22, RNA in situ) PMID:14681479
- Pnliprp1 (pancreatic lipase related protein 1): (TS22, RNA in situ) PMID:14681479
- Ywhah: (TS22, RNA in situ) PMID:14681479
- Aldh4a1: (TS22, RNA in situ) PMID:14681479
- Tcf7 (transcription factor 7, T cell specific): (TS22, RNA in situ) PMID:14681479
- Glul: (TS22, RNA in situ) PMID:14681479
- Hlf: (TS22, RNA in situ) PMID:14681479
- Hoxc8: (TS22, RNA in situ) PMID:14681479
- Ppt1: (TS22, RNA in situ) PMID:14681479
- Adh5: (TS22, RNA in situ) PMID:14681479
- Paxbp1: (TS22, RNA in situ) PMID:14681479
- Nkx2-1: (TS22, RNA in situ) PMID:14681479
- Plxna3: (TS22, RNA in situ) PMID:14681479
- Cdk5: (TS22, RNA in situ) PMID:14681479
- St8sia4: (TS20, RNA in situ) PMID:9499389
- Col6a1: (TS22, RNA in situ) PMID:14681479
- Efnb1: (TS22, RNA in situ) PMID:14681479
- Tcf7l1: (TS22, RNA in situ) PMID:14681479
- Aco2 (aconitase 2, mitochondrial): (TS22, RNA in situ) PMID:14681479
- Sik1: (TS22, RNA in situ) PMID:14681479
- Polr2h: (TS22, RNA in situ) PMID:14681479
- Ctps1 (cytidine 5'-triphosphate synthase 1): (TS22, RNA in situ) PMID:14681479
- Ifngr2 (interferon gamma receptor 2): (TS22, RNA in situ) PMID:14681479
- Cdh11: (TS22, RNA in situ) PMID:14681479
- Msto1: (TS22, RNA in situ) PMID:14681479
- Ext2: (TS22, RNA in situ) PMID:14681479
- Nfyb (nuclear transcription factor-Y beta): (TS22, RNA in situ) PMID:14681479
- Hs3st3a1: (TS22, RNA in situ) PMID:14681479
- Pank1: (TS22, RNA in situ) PMID:14681479
- Mgat4b: (TS22, RNA in situ) PMID:14681479
- Rnaset2b: (TS22, RNA in situ) PMID:14681479
- Tenm1: (TS22, RNA in situ) PMID:14681479
- Txnip: (TS22, RNA in situ) PMID:14681479
- Gnao1: (TS22, RNA in situ) PMID:14681479
- Lrig1: (TS22, RNA in situ) PMID:14681479
- Dlx5: (TS22, RNA in situ) PMID:14681479
- Plxnb1: (TS22, RNA in situ) PMID:14681479
- Phc1: (TS22, RNA in situ) PMID:14681479
- Eci2: (TS22, RNA in situ) PMID:14681479
- Alg2: (TS22, RNA in situ) PMID:14681479
- Plcb1: (TS22, RNA in situ) PMID:14681479
- Coxfa4: (TS22, RNA in situ) PMID:14681479
- Nudc: (TS22, RNA in situ) PMID:14681479
- Mef2c: (TS22, RNA in situ) PMID:14681479
- Slc13a1: (TS22, RNA in situ) PMID:14681479
- Atp5pb: (TS22, RNA in situ) PMID:14681479
- Sult1a1: (TS22, RNA in situ) PMID:14681479
- Sult2b1: (TS22, RNA in situ) PMID:14681479
- Pigq: (TS22, RNA in situ) PMID:14681479
- Foxo3: (TS22, RNA in situ) PMID:14681479
- St6galnac4 (ST6 (alpha-N-acetyl-neuraminyl-2,3-beta-galactosyl-1,3)-N-acetylgalactosaminide alpha-2,6-sialyltransferase 4): (TS22, RNA in situ) PMID:14681479
- Aspa: (TS22, RNA in situ) PMID:14681479
- Bnip3l: (TS22, RNA in situ) PMID:14681479
- Atp1b1: (TS22, RNA in situ) PMID:14681479
- Phyh (phytanoyl-CoA hydroxylase): (TS22, RNA in situ) PMID:14681479
- Septin5: (TS22, RNA in situ) PMID:14681479
- Lss (lanosterol synthase): (TS22, RNA in situ) PMID:14681479
- Fads2: (TS22, RNA in situ) PMID:14681479
- Bace2: (TS22, RNA in situ) PMID:14681479
- Nr0b1: (TS22, RNA in situ) PMID:14681479
- Nme1: (TS22, RNA in situ) PMID:14681479
- Npr1: (TS22, RNA in situ) PMID:14681479
- Rad21: (TS22, RNA in situ) PMID:14681479
- Ces1e: (TS22, RNA in situ) PMID:14681479
- Fasn (fatty acid synthase): (TS22, RNA in situ) PMID:14681479
- Atp6v0c: (TS22, RNA in situ) PMID:14681479
- Gch1: (TS22, RNA in situ) PMID:14681479
- Pex14: (TS22, RNA in situ) PMID:14681479
- Golga4: (TS22, RNA in situ) PMID:14681479
- Gata1: (TS22, RNA in situ) PMID:14681479
- Sox5: (TS22, RNA in situ) PMID:14681479
- Lynx1: (TS22, RNA in situ) PMID:14681479
- Gars1 (glycyl-tRNA synthetase 1): (TS22, RNA in situ) PMID:14681479
- Cyp21a1: (TS22, RNA in situ) PMID:14681479
- Gsta1 (glutathione S-transferase, alpha 1 (Ya)): (TS22, RNA in situ) PMID:14681479
- Aldh7a1: (TS22, RNA in situ) PMID:14681479
- Sptlc2: (TS22, RNA in situ) PMID:14681479
- Ptdss1 (phosphatidylserine synthase 1): (TS22, RNA in situ) PMID:14681479
- Ndufb8: (TS22, RNA in situ) PMID:14681479
- Cdk4: (TS22, RNA in situ) PMID:14681479
- Man1a: (TS22, RNA in situ) PMID:14681479
- Galnt14: (TS22, RNA in situ) PMID:14681479
- Etv6: (TS22, RNA in situ) PMID:14681479
- Sdhb (succinate dehydrogenase complex, subunit B, iron sulfur (Ip)): (TS22, RNA in situ) PMID:14681479
- Kifc5b: (TS22, RNA in situ) PMID:14681479
- Map2k2: (TS22, RNA in situ) PMID:14681479
- Rxrg: (TS22, RNA in situ) PMID:14681479
- Plk2: (TS22, RNA in situ) PMID:14681479
- Wnt8a: (TS22, RNA in situ) PMID:14681479
- Tln1: (TS23, RNA in situ) PMID:21267068
- Nsdhl: (TS22, RNA in situ) PMID:14681479
- Txndc12: (TS22, RNA in situ) PMID:14681479
- Enpp1: (TS22, RNA in situ) PMID:14681479
- Pbk: (TS22, RNA in situ) PMID:14681479
- Lhx1 (LIM homeobox protein 1): (TS22, RNA in situ) PMID:14681479
- Fgf8: (TS22, RNA in situ) PMID:14681479
- Ndufa12: (TS22, RNA in situ) PMID:14681479
- Arg2: (TS22, RNA in situ) PMID:14681479
- Slc38a10 (solute carrier family 38, member 10): (TS22, RNA in situ) PMID:14681479
- Mboat1: (TS22, RNA in situ) PMID:14681479
- Map2k4: (TS22, RNA in situ) PMID:14681479
- Adcy5: (TS22, RNA in situ) PMID:14681479
- Serpinf1: (TS22, RNA in situ) PMID:14681479; (TS23, RNA in situ) PMID:21267068; 1 more
- Suclg1: (TS22, RNA in situ) PMID:14681479
- Man2b1: (TS22, RNA in situ) PMID:14681479
- Tmem50b: (TS22, RNA in situ) PMID:14681479
- Runx1t1: (TS22, RNA in situ) PMID:14681479
- Sec11a: (TS22, RNA in situ) PMID:14681479
- Wnt4 (WNT family member 4): (TS22, RNA in situ) PMID:14681479
- Kcnj15: (TS22, RNA in situ) PMID:14681479
- Adcy9: (TS22, RNA in situ) PMID:14681479
- Notch2: (TS23, RNA in situ) PMID:21267068
- Urod: (TS22, RNA in situ) PMID:14681479
- Chst15: (TS22, RNA in situ) PMID:14681479
- Gabpa: (TS22, RNA in situ) PMID:14681479
- Vhl (von Hippel-Lindau tumor suppressor): (TS21, RNA in situ) PMID:8521303
- Kif5b: (TS22, RNA in situ) PMID:14681479
- Cox6b1: (TS22, RNA in situ) PMID:14681479
- Fgf5 (fibroblast growth factor 5): (TS22, RNA in situ) PMID:14681479
- Ak3: (TS22, RNA in situ) PMID:14681479
- Adat1: (TS22, RNA in situ) PMID:14681479
- Ccnl2: (TS22, RNA in situ) PMID:14681479
- Fars2: (TS22, RNA in situ) PMID:14681479
- Optn: (TS22, RNA in situ) PMID:14681479
- Dlst: (TS22, RNA in situ) PMID:14681479
- Zfp422: (TS23, RNA in situ) PMID:21267068
- Ganab: (TS22, RNA in situ) PMID:14681479
- Pla1a: (TS22, RNA in situ) PMID:14681479
- Ext1: (TS22, RNA in situ) PMID:14681479
- Drd2: (TS22, RNA in situ) PMID:14681479
- Gins1: (TS22, RNA in situ) PMID:14681479
- Syt7: (TS22, RNA in situ) PMID:14681479
- Cdca5: (TS22, RNA in situ) PMID:14681479
- Sv2c: (TS22, RNA in situ) PMID:14681479
- Hoxa2: (TS22, RNA in situ) PMID:14681479
- Qdpr: (TS22, RNA in situ) PMID:14681479
- Pafah1b1: (TS22, RNA in situ) PMID:14681479
- Dusp9: (TS22, RNA in situ) PMID:14681479
- Ehhadh: (TS22, RNA in situ) PMID:14681479
- Atp6v1g1: (TS22, RNA in situ) PMID:14681479
- Cd81: (TS22, RNA in situ) PMID:14681479
- Uqcrh: (TS22, RNA in situ) PMID:14681479
- Dkk3: (TS22, RNA in situ) PMID:14681479
- Ampd3: (TS22, RNA in situ) PMID:14681479
- Pvalb: (TS22, RNA in situ) PMID:14681479
- Atp6v1e1: (TS22, RNA in situ) PMID:14681479
- Tmod3: (TS22, RNA in situ) PMID:14681479
- Cdc25a: (TS21, RNA in situ) PMID:7635051
- Cdc14a: (TS22, RNA in situ) PMID:14681479
- Mvk: (TS22, RNA in situ) PMID:14681479
- Eva1c: (TS22, RNA in situ) PMID:14681479
- Ninj1: (TS23, RNA in situ) PMID:21267068
- Ass1: (TS22, RNA in situ) PMID:14681479
- Ampd2: (TS22, RNA in situ) PMID:14681479
- E2f3: (TS22, RNA in situ) PMID:14681479
- Adsl: (TS22, RNA in situ) PMID:14681479
- Helz2: (TS22, RNA in situ) PMID:14681479
- Lmo1: (TS22, RNA in situ) PMID:14681479
- Fgf18: (TS22, RNA in situ) PMID:14681479
- Stk25: (TS22, RNA in situ) PMID:14681479
- Alx3: (TS22, RNA in situ) PMID:14681479
- Elovl5: (TS22, RNA in situ) PMID:14681479
- Esd: (TS22, RNA in situ) PMID:14681479
- Atp6v1b2: (TS22, RNA in situ) PMID:14681479
- Os9: (TS22, RNA in situ) PMID:14681479
- Lrrc3: (TS22, RNA in situ) PMID:14681479
- Ttyh1: (TS22, RNA in situ) PMID:14681479
- Fkbp3: (TS22, RNA in situ) PMID:14681479
- Qars1: (TS22, RNA in situ) PMID:14681479
- Prkaca: (TS22, RNA in situ) PMID:14681479
- Etfdh: (TS22, RNA in situ) PMID:14681479
- Sox2: (TS22, RNA in situ) PMID:14681479
- Fmo2: (TS22, RNA in situ) PMID:14681479
- C1galt1: (TS22, RNA in situ) PMID:14681479
- Gne: (TS22, RNA in situ) PMID:14681479
- Impa2: (TS22, RNA in situ) PMID:14681479
- Clu (clusterin): (TS22, RNA in situ) PMID:14681479
- Gcm2: (TS26, RNA in situ) PMID:21203493
- Islr2: (TS22, RNA in situ) PMID:14681479
- Pkd2: (TS24, immunohistochemistry) PMID:10409293
- Tle3: (TS22, RNA in situ) PMID:14681479
- Gpx4: (TS22, RNA in situ) PMID:14681479
- Glrb: (TS22, RNA in situ) PMID:14681479
- B830012L14Rik: (TS21, RNA in situ) PMID:21706278
- Smpd2: (TS22, RNA in situ) PMID:14681479
- Zfp788: (TS22, RNA in situ) PMID:14681479
- Nde1: (TS23, RNA in situ) PMID:21267068
- Tbk1: (TS22, RNA in situ) PMID:14681479
- Dgkz: (TS22, RNA in situ) PMID:14681479
- Fgfr3: (TS22, RNA in situ) PMID:14681479
- Sars2 (seryl-aminoacyl-tRNA synthetase 2): (TS22, RNA in situ) PMID:14681479
- Tbr1: (TS22, RNA in situ) PMID:14681479
- Pgam1 (phosphoglycerate mutase 1): (TS22, RNA in situ) PMID:14681479
- Chst11: (TS22, RNA in situ) PMID:14681479
- Psap: (TS22, RNA in situ) PMID:14681479
- Abl1: (TS22, RNA in situ) PMID:14681479
- Atp5f1d: (TS22, RNA in situ) PMID:14681479
- Pde4d: (TS22, RNA in situ) PMID:14681479
- Mecom: (TS22, RNA in situ) PMID:14681479
- Sdha: (TS22, RNA in situ) PMID:14681479
- Abracl: (TS22, RNA in situ) PMID:14681479
- Drd1: (TS22, RNA in situ) PMID:14681479
- Kmt2e: (TS22, RNA in situ) PMID:14681479
- Rcan1: (TS22, RNA in situ) PMID:14681479
- Cox8a (cytochrome c oxidase subunit 8A): (TS22, RNA in situ) PMID:14681479
- Ndufs2: (TS22, RNA in situ) PMID:14681479
- Ctf1: (TS21, immunohistochemistry) PMID:8625793
- Grm3 (glutamate receptor, metabotropic 3): (TS22, RNA in situ) PMID:14681479
- Nnt: (TS22, RNA in situ) PMID:14681479
- Map3k5: (TS22, RNA in situ) PMID:14681479
- Aldh18a1: (TS22, RNA in situ) PMID:14681479
- Prelid2: (TS21, RNA in situ) PMID:19847657
- Ywhag: (TS22, RNA in situ) PMID:14681479
- B4galt1: (TS22, RNA in situ) PMID:14681479
- Svop: (TS22, RNA in situ) PMID:14681479
- Entpd4: (TS22, RNA in situ) PMID:14681479
- Mxi1 (MAX interactor 1, dimerization protein): (TS22, RNA in situ) PMID:14681479
- Amd1 (S-adenosylmethionine decarboxylase 1): (TS22, RNA in situ) PMID:14681479
- Suv39h2: (TS22, RNA in situ) PMID:14681479
- Gabrb1: (TS22, RNA in situ) PMID:14681479
- Ndufab1: (TS22, RNA in situ) PMID:14681479
- Slc5a3: (TS22, RNA in situ) PMID:14681479
- Scd2: (TS22, RNA in situ) PMID:14681479
- Syne2 (spectrin repeat containing, nuclear envelope 2): (TS22, RNA in situ) PMID:14681479
- Slc17a4: (TS22, RNA in situ) PMID:14681479
- Cxcl12: (TS22, RNA in situ) PMID:14681479
- Hagh: (TS22, RNA in situ) PMID:14681479
- Guk1 (guanylate kinase 1): (TS22, RNA in situ) PMID:14681479
- Galk2: (TS22, RNA in situ) PMID:14681479
- Gng10 (guanine nucleotide binding protein (G protein), gamma 10): (TS23, RNA in situ) PMID:21267068
- Cbfb: (TS22, RNA in situ) PMID:14681479
- Gpx7: (TS22, RNA in situ) PMID:14681479
- Ndufb6: (TS22, RNA in situ) PMID:14681479
- Ggt7: (TS22, RNA in situ) PMID:14681479
- Erbb3 (erb-b2 receptor tyrosine kinase 3): (TS21, immunohistochemistry) PMID:9362461
- Epha7: (TS22, RNA in situ) PMID:14681479
- Mthfd1: (TS22, RNA in situ) PMID:14681479
- Pdxk: (TS22, RNA in situ) PMID:14681479
- Pde9a: (TS22, RNA in situ) PMID:14681479
- Gcat: (TS22, RNA in situ) PMID:14681479
- Slc22a13: (TS22, RNA in situ) PMID:14681479
- Efna1: (TS22, RNA in situ) PMID:14681479
- Me1: (TS22, RNA in situ) PMID:14681479
- Nfrkb: (TS22, RNA in situ) PMID:14681479
- Atp2b3: (TS22, RNA in situ) PMID:14681479
- Ippk: (TS22, RNA in situ) PMID:14681479
- Nt5m: (TS22, RNA in situ) PMID:14681479
- Polr3e: (TS22, RNA in situ) PMID:14681479
- Srm: (TS22, RNA in situ) PMID:14681479
- Nudt21: (TS22, RNA in situ) PMID:14681479
- Supt16: (TS22, RNA in situ) PMID:14681479
- Fgf14: (TS22, RNA in situ) PMID:14681479
- Marcksl1 (MARCKS-like 1): (TS22, RNA in situ) PMID:14681479
- Pik3r1: (TS22, RNA in situ) PMID:14681479
- Cert1: (TS22, RNA in situ) PMID:14681479
- Odc1: (TS22, RNA in situ) PMID:14681479
- Foxd1 (forkhead box D1): (TS22, RNA in situ) PMID:14681479
- Ndufb10: (TS22, RNA in situ) PMID:14681479
- Hpgd: (TS22, RNA in situ) PMID:14681479
- Prmt2: (TS22, RNA in situ) PMID:14681479
- Pla2g4e: (TS22, RNA in situ) PMID:14681479
- Ngfr (nerve growth factor receptor (TNFR superfamily, member 16)): (TS22, RNA in situ) PMID:14681479
- Cad: (TS22, RNA in situ) PMID:14681479
- Mdh2 (malate dehydrogenase 2, NAD (mitochondrial)): (TS22, RNA in situ) PMID:14681479
- Man2a1: (TS22, RNA in situ) PMID:14681479
- Slco4c1: (TS22, RNA in situ) PMID:14681479
- Acadl: (TS22, RNA in situ) PMID:14681479
- Dars1: (TS22, RNA in situ) PMID:14681479
- Tmem54: (TS22, RNA in situ) PMID:14681479
- H2bc4: (TS22, RNA in situ) PMID:14681479
- Cox6a1: (TS22, RNA in situ) PMID:14681479
- Etfa: (TS22, RNA in situ) PMID:14681479
- Pofut2 (protein O-fucosyltransferase 2): (TS22, RNA in situ) PMID:14681479
- Mboat7: (TS22, RNA in situ) PMID:14681479
- Idi1: (TS22, RNA in situ) PMID:14681479
- Csgalnact1: (TS22, RNA in situ) PMID:14681479
- Cldn8: (TS22, RNA in situ) PMID:14681479
- Ttc3: (TS22, RNA in situ) PMID:14681479; (TS22, RNA in situ) PMID:10473140
- Epha4: (TS22, RNA in situ) PMID:14681479
- Ckmt1: (TS22, RNA in situ) PMID:14681479
- Fgf2: (TS22, RNA in situ) PMID:14681479
- Aldh2: (TS22, RNA in situ) PMID:14681479
- Tnrc6a: (TS22, RNA in situ) PMID:14681479
- Pgrmc1: (TS22, RNA in situ) PMID:14681479
- Suox: (TS22, RNA in situ) PMID:14681479
- Rhoj: (TS23, RNA in situ) PMID:21267068
- Fpgs: (TS22, RNA in situ) PMID:14681479
- Ndufs4: (TS22, RNA in situ) PMID:14681479
- Adcy4: (TS22, RNA in situ) PMID:14681479
- Rpn1: (TS22, RNA in situ) PMID:14681479
- Foxm1: (TS22, RNA in situ) PMID:14681479
- Irx1: (TS22, RNA in situ) PMID:14681479
- Pck1: (TS22, RNA in situ) PMID:14681479
- Kif4: (TS22, RNA in situ) PMID:14681479
- Gcnt2: (TS22, RNA in situ) PMID:14681479
- Atp5mg: (TS22, RNA in situ) PMID:14681479
- Pla2g2f: (TS22, RNA in situ) PMID:14681479
- Slc4a5: (TS22, RNA in situ) PMID:14681479
- Nampt: (TS22, RNA in situ) PMID:14681479

Structure: gland
Identifier: EMAPA:18425
Parent terms: is a organ
Child terms with annotated genes: oral region gland (2794); diencephalon gland (46); integumental system gland (1082); hemolymphoid system gland (4208); gut gland (3803); male accessory gland (1256); exocrine gland (3694); eye gland (410); endocrine gland (4163); serous gland (1)
